Organism: Homo sapiens
Source: Probes & Drugs

Targets (12):
- F7 (coagulation factor VII): inhibitor; drug target
- CA6 (carbonic anhydrase 6): biochemical pActivity 6.2
- CA9 (carbonic anhydrase 9): biochemical pActivity 7.45
- CA5A (carbonic anhydrase 5A): biochemical pActivity 6.28
- CA5B (carbonic anhydrase 5B): biochemical pActivity 6.49
- CA2 (carbonic anhydrase 2): biochemical pActivity 4.17
- CA13 (carbonic anhydrase 13): biochemical pActivity 6.34
- CA1 (carbonic anhydrase 1): biochemical pActivity 4.97
- CA7 (carbonic anhydrase 7): biochemical pActivity 6.79
- CA12 (carbonic anhydrase 12): biochemical pActivity 8.33
- CA4 (carbonic anhydrase 4): biochemical pActivity 6.05
- CA14 (carbonic anhydrase 14): biochemical pActivity 6.62

Compound: PCI-27483
